Organism: Homo sapiens
Source: Harmonizome dataset GO Biological Process Annotations 2023
Set type: biological process
Association: gene-biological process associations from curated gene annotations
Measurement: association by literature curation

Genes (8):
- CASK (calcium/calmodulin dependent serine protein kinase)
- CYP27B1 (cytochrome P450 family 27 subfamily B member 1)
- EPPK1 (epiplakin 1)
- FGFR2 (fibroblast growth factor receptor 2)
- KLF9 (KLF transcription factor 9)
- MED1 (mediator complex subunit 1)
- PTPRK (protein tyrosine phosphatase receptor type K)
- SNAI2 (snail family transcriptional repressor 2)

Gene set: negative regulation of keratinocyte proliferation
Any process that decreases the rate, frequency or extent of keratinocyte proliferation. Keratinocyte proliferation is the multiplication or reproduction of keratinocytes, resulting in the expansion of a cell population. (Gene Ontology, GO_0010839)
Link: http://amigo.geneontology.org/amigo/term/GO_0010839
